Organism: Mus musculus
Source: MSigDB 2026.2.Mm, GO biological process

Members (17):
- Abi3bp (ABI family member 3 binding protein)
- Arrb2 (arrestin, beta 2)
- Bmp4 (bone morphogenetic protein 4)
- Dhx36 (DEAH-box helicase 36)
- Efnb2 (ephrin B2)
- Gper1 (G protein-coupled estrogen receptor 1)
- Gsk3b (glycogen synthase kinase 3 beta)
- Kat2a (K(lysine) acetyltransferase 2A)
- Mef2c (myocyte enhancer factor 2C)
- Myocd (myocardin)
- Nkx2-5 (NK2 homeobox 5)
- Nrg1 (neuregulin 1)
- Tbx5 (T-box 5)
- Tgfb1 (transforming growth factor, beta 1)
- Tgfb2 (transforming growth factor, beta 2)
- Trpv1 (transient receptor potential cation channel, subfamily V, member 1)
- Wnt3a (WNT family member 3A)

Gene set: GOBP_POSITIVE_REGULATION_OF_CARDIOCYTE_DIFFERENTIATION
positive regulation of cardiocyte differentiation
Exact source: GO:1905209
